Organism: Homo sapiens
Source: miEAA, NPInter mature

microRNAs (1):
hsa-miR-219a-5p

microRNA set: BANF1
